Organism: Drosophila melanogaster
Source: FlyBase phenotype annotations (phenotypic class, or the anatomical structure affected)

Genes whose perturbation gives this phenotype (3):
- ct (cut): ct<C145> (somatic clone) PMID:17276922; ct<db3> PMID:17276922
- sqz (squeeze): sqz<ie> (somatic clone) PMID:17276922
- tup (tailup): tup<isl-1> (somatic clone) PMID:17276922; tup<1> PMID:17276922

Phenotype: adult antennal lobe projection neuron DM5 lPN
Adult uniglomerular antennal lobe projection neuron from the ALl1 dorsal hemilineage with dendrites that mainly innervate antennal lobe glomerulus DM5 (Bates et al., 2020). The axons of these neurons innervate the lateral horn. There are around three of these per hemisphere, they fasciculate with the medial antennal lobe tract and they are cholinergic (Bates et al., 2020).
Identifier: FBbt:00067367
Synonyms: DM5 lPN; DM5_lPN
Parent terms: is a adult uniglomerular antennal lobe projection neuron lPN; is a adult olfactory projection neuron; is a antennal lobe projection neuron to mushroom body; is a adult antennal lobe projection neuron to lateral horn; is a adult cholinergic neuron; is a medial antennal lobe tract projection neuron
